GO term: negative regulation of apoptotic signaling pathway
Species: Caenorhabditis elegans
Database: Gene Ontology annotations
Description: Any process that stops, prevents or reduces the frequency, rate or extent of apoptotic signaling pathway.
Identifier: GO:2001234
Synonyms: negative regulation of apoptotic signalling pathway
Parent terms: is a negative regulation of signal transduction; is a negative regulation of apoptotic process; is a regulation of apoptotic signaling pathway
Regulates: negatively regulates apoptotic signaling pathway
Child terms with annotated genes: negative regulation of extrinsic apoptotic signaling pathway (4); negative regulation of intrinsic apoptotic signaling pathway (10)
Aspect: biological process
Evidence codes: IBA biological aspect of ancestor

Genes annotated directly (1):
- tct-1 (Translationally-controlled tumor protein homolog): involved in, IBA

Further genes annotated to more specific terms (14):
rpm-1, xbx-6, Y42H9AR.2, rbx-1, sek-1, lrk-1, uri-1, skr-7, pmk-1, djr-1.2, tag-120, skr-1, djr-1.1, C44B11.1
